# T cell:Peripheral Blood

Organism: Homo sapiens
Source: Enrichr library CellMarker Augmented 2021
Set type: marker genes of a cell type
Resource: http://biocc.hrbmu.edu.cn/CellMarker/

Genes (19):
BTLA CCR7 CD2 CD27 CD28 CD3D CD3E CD3G CD4 CD5 CD6 CD8A CTLA4 HAVCR2 IL2RA IL7R PDCD1 PTPRC SELL
